# endocytic recycling (GO:0032456)

Organism: Caenorhabditis elegans
Source: WormEnrichr library GO Biological Process AutoRIF
Set type: genes linked to the term through PubMed papers that mention both

Genes (64):
- alx-1 (Apoptosis-linked gene 2-interacting protein X 1)
- apa-2 (AP-2 complex subunit alpha)
- apt-9 (ADP-ribosylation factor-binding protein GGA1)
- arf-6 (ADP-ribosylation factor 6)
- cash-1 (Striatin N-terminal domain-containing protein)
- cdc-42 (Cell division control protein 42 homolog)
- ced-10 (Ras-related protein ced-10)
- chat-1 (CDC50 family protein chat-1)
- dab-1 (PID domain-containing protein)
- daf-4 (Cell surface receptor daf-4;Serine/threonine-protein kinase receptor;receptor protein serine/threonine kinase)
- dma-1 (LRRCT domain-containing protein)
- dnpp-1 (Aspartyl aminopeptidase)
- dpy-23 (AP-2 complex subunit mu)
- dyn-1 (Dynamin)
- egl-17 (uncharacterized protein)
- ehbp-1 (EH domain-binding protein 1)
- ehs-1 (Eps15 (endocytosis protein) Homologous Sequence)
- exc-4 (Chloride intracellular channel exc-4)
- exoc-8 (Exocyst component Exo84 C-terminal domain-containing protein;PH domain-containing protein)
- F21D5.3 (Multicopper oxidase;Plastocyanin-like domain-containing protein)
- F46C5.9 (WD_REPEATS_REGION domain-containing protein)
- fat-3 (Delta(6)-fatty-acid desaturase fat-3;Fatty acid desaturase domain-containing protein)
- fpn-1.1 (Solute carrier family 40 member)
- gck-1 (Germinal center kinase 1;non-specific serine/threonine protein kinase)
- glr-1 (Glutamate receptor 1)
- hpo-30 (Clc-like protein)
- itsn-1 (Intersectin-1;SH3 domain-containing protein)
- kri-1 (FERM domain-containing protein)
- maa-1 (ACB domain-containing protein)
- mrck-1 (Serine/threonine-protein kinase mrck-1;non-specific serine/threonine protein kinase)
- ndk-1 (Nucleoside diphosphate kinase)
- num-1 (Numb-related protein 1;PID domain-containing protein)
- par-6 (Partitioning defective protein 6)
- pkc-3 (Protein kinase C-like 3)
- pssy-1 (Phosphatidylserine synthase)
- rab-10 (Ras-related protein Rab-10)
- rab-11.1 (Ras-related protein rab-11.1)
- rab-35 (Ras-related protein Rab-35)
- rab-5 (small monomeric GTPase)
- rab-7 (Ras-related protein Rab-7a)
- rab-8 (Ras-related protein Rab-8A)
- ran-1 (GTP-binding nuclear protein ran-1)
- rbg-3 (Rab-GAP TBC domain-containing protein)
- rei-1 (Guanine nucleotide exchange factor rei-1)
- rme-1 (Dynamin-type G domain-containing protein)
- rme-2 (EGF-like domain-containing protein)
- rme-4 (UDENN domain-containing protein)
- sdpn-1 (SH3 domain-containing protein)
- sec-8 (Exocyst complex component 4)
- slcr-46.3 (Proton-coupled folate transporter)
- snt-1 (C2 domain-containing protein;Synaptotagmin-1)
- snx-3 (Sorting nexin-3)
- T16G12.1 (Putative aminopeptidase-2)
- tat-1 (Phospholipid-transporting ATPase tat-1)
- tbc-2 (PH domain-containing protein)
- tgn-38 (Trans-Golgi network integral membrane protein 2)
- toca-1 (Transducer of Cdc42-dependent actin assembly protein 1 homolog)
- toca-2 (Transducer of Cdc42-dependent actin assembly protein 2 homolog)
- tub-1 (Tubby protein homolog 1)
- unc-11 (Phosphatidylinositol-binding clathrin assembly protein unc-11)
- unc-41 (Putative stoned B-like protein)
- vab-1 (Ephrin receptor 1)
- wve-1 (WH2 domain-containing protein;Wiskott-Aldrich syndrome protein family member)
- ykt-6 (synaptobrevin family protein)
